Disease: amyotrophic lateral sclerosis type 9
Species: Xenopus laevis
Database: Alliance of Genome Resources disease annotations
Description: An amyotrophic lateral sclerosis that has material basis in mutation in the ANG gene on chromosome 14.
Identifier: DOID:0060200
Synonyms: ALS9; amyotrophic lateral sclerosis 9
Parent terms: is a amyotrophic lateral sclerosis
Evidence codes: IEA electronic annotation

Associated genes (2):
- tardbp.S (TAR DNA binding protein S homeolog): implicated via orthology, IEA based on TARDBP (Hsa)
- tardbp.L (TAR DNA binding protein L homeolog): implicated via orthology, IEA based on TARDBP (Hsa)
